Phenotype: posterior lateral plate mesoderm
Species: Danio rerio
Database: ZFIN single-gene phenotypes, by affected structure or process
Identifier: ZFA:0005042
Synonyms: PLPM
Parent terms: is a mesoderm; part of lateral plate mesoderm
Child terms with annotated genes: pectoral fin field (4)
Aspect: zebrafish anatomy

Genes whose perturbation gives this phenotype (15):
- tmem88a (transmembrane protein 88 a): (physical object quality) WT + MO3-tmem88a + MO4-tmem88a ZDB-PUB-130816-37
- zbtb4 (zinc finger and BTB domain containing 4): (decreased amount) WT + MO1-zbtb4 ZDB-PUB-121010-25
- npas4l (neuronal PAS domain protein 4 like): (decreased distribution) npas4l<bns59/bns59> ZDB-PUB-160716-21; (decreased amount) npas4l<bns59/bns59> ZDB-PUB-160716-21
- kdm1a (lysine demethylase 1a): (increased amount) kdm1a<it627/it627> (AB) ZDB-PUB-151030-7; (decreased amount) kdm1a<it627/it627> (AB) ZDB-PUB-151030-7
- drl (draculin): (decreased amount) drl<kz2/kz2> ZDB-PUB-191220-3
- dre-mir-731 (microRNA 731): (decreased distribution) WT + MO1-dre-mir-731 ZDB-PUB-181127-30; (increased distribution) WT + MO1-dre-mir-731 ZDB-PUB-181127-30
- klf8 (KLF transcription factor 8): (decreased amount) AB + MO2-klf8 ZDB-PUB-170720-15; (decreased amount) AB + MO1-klf8 ZDB-PUB-170720-15
- rap1b (RAP1B, member of RAS oncogene family): (cell decreased adhesivity) hzm7Et; ncv2Tg + MO4-rap1b ZDB-PUB-190423-3; (cell migration involved in vasculogenesis process quality) ncv2Tg + MO4-rap1b ZDB-PUB-190423-3; (cell morphology) ncv2Tg + MO4-rap1b ZDB-PUB-190423-3
- lrrc15 (leucine rich repeat containing 15): (decreased amount) lrrc15<kz1/kz1> ZDB-PUB-191220-3; (decreased amount) WT + MO1-lrrc15 ZDB-PUB-191220-3
- scube1 (signal peptide, CUB domain, EGF-like 1): (morphology) WT + MO3-scube1 ZDB-PUB-151225-9
- fer (fer tyrosine kinase): (decreased amount) AB + MO3-fer ZDB-PUB-171124-4
- itgb1b (integrin subunit beta 1b): (cell morphology) ncv2Tg + MO1-itgb1b ZDB-PUB-190423-3; (cell decreased adhesivity) hzm7Et; ncv2Tg + MO1-itgb1b ZDB-PUB-190423-3
- cfap53 (cilia and flagella associated protein 53): (right side mislocalised) cfap53<hu10478/hu10478> ZDB-PUB-151105-3
- jam3b (junctional adhesion molecule 3b): (decreased amount) jam3b<sa37/sa37> ZDB-PUB-191220-3; (absent) jam3b<sa37/sa37> ZDB-PUB-191220-3; (spatial pattern) jam3b<sa37>; y1Tg ZDB-PUB-191220-3
- dre-mir-462 (microRNA 462): (decreased distribution) WT + MO1-dre-mir-462 ZDB-PUB-181127-30; (increased distribution) WT + MO1-dre-mir-462 ZDB-PUB-181127-30

Further genes annotated to more specific terms (4):
wnt2ba, pdlim7, fibinb, aldh1a2
